Noncanonical activation of NOTCH3
Rattus norvegicus, Reactome, Enrichment Map gene sets

Identifier: 10186917
Note: members projected from human orthologs

Genes (7):
Psen2, Ybx1, Aph1a, Psen1, Notch3, Psenen, Ncstn
